Organism: Homo sapiens
Source: Enrichr library GlyGen Glycosylated Proteins 2022
Set type: proteins carrying a glycan
Resource: https://www.glygen.org/

Genes (40):
HRG, PRELP, UMOD, CD59, KLK3, PSAP, SERPINA3, DSG2, CTSC, ADAM15, PAEP, FMOD, THBS1, TF, CREG1, ORM2, PIGR, DCN, OLFML3, LUM, HP, BGN, LTF, ORM1, PROC,
MMP1, AHSG, SERPINA1, HPX, TIMP1, PROM1, EFNA3, ITIH4, DNASE1, AZGP1, NPNT, CP, PTGDS, CLU, GLG1

Gene set: G95977AE
